Organism: Homo sapiens
Source: miEAA, miRPathDB GO Biological process mature

microRNAs (1):
- hsa-miR-145-5p

microRNA set: negative regulation of membrane potential
